Transcription factor: Rad51 (RAD51 recombinase)
Organism: Mus musculus
Source: TFLink, small- and large-scale evidence (part 1 of 3)

Targets (8339):
Spata31e2, Zfp85, Zfp292, Pgam5, Gja5, Zfp790, Fancm, Rps15, Rad51, Dusp26, Msl1, Rnaseh2c, Sh3gl1, Or5p68, Fuca2, Por, Trpv2, Nle1, Polr3c, Ccdc57, Diaph1, Cln6, Tmem239, Nat8f4, Eid1,
Polr3f, Fos, Spink6, Elf2, Sec23a, Afdn, Vps13d, Atp23, Nr2c2, Smarcd3, Ddx46, Tmem163, Zfp420, Gpx1, Pik3ip1, Thrb, Pafah1b2, Rnd1, Bcl2l1, Ttyh3, Bacc1, Ppp1r10, Ehd4, Eaf2, Dnaaf1,
Slc38a10, Arf1, Gatb, Gramd2a, Gins1, Xrcc3, Gm5134, Selenom, Or52n3, Rpap2, Rftn2, Sdf2, Nbeal1, Trim37, Tnip1, Rtf2, Casp6, Nme1, Abhd12, Tspan4, Gm10384, F2rl2, Eci2, Atg16l2, Mroh9,
Sorcs1, Mcm2, Cytip, Tmem243, Crbn, Phkg2, Or4a70, Pomk, Mipol1, Cs, Zfp691, H13, Lsamp, Flt3, Ahsg, Slc33a1, Rnasel, Taok3, Kif1b, Twsg1, Cep128, Dpp10, Abcd4, Zfp827, Pcdhgb7,
Lonp1, Zfyve9, Zhx2, Stag3, 9430097D07Rik, Caprin1, Utp14b, Ciart, Odad3, Ccnb1ip1, B4galt5, Hyou1, Rcvrn, Hes1, Nup93, Ints1, Atm, Ess2, Vps11, Chmp4b, Kif3a, Srrm1, 5730522E02Rik, Cystm1, Trappc9,
Tnfrsf22, Tlr6, Mansc4, Kdm4c, Bbs10, Polr3g, Gapvd1, Bhlhe41, Mlxip, Lef1, Rb1cc1, Hsd17b7, Tbc1d32, Rbm41, Cfhr1, Tspan5, Thyn1, Osgin2, Cilk1, Drg1, Mrpl39, Sprtn, P3h1, Abce1, Zbtb9,
Apod, Yy2, Zfp846, Cox4i1, Zfp518b, Lgr5, Dhx37, Eif4a1, Rbak, Slc38a2, Rchy1, Zfp574, Tc2n, Iglv3, Tmem175, Rbm15, Sh3bp5, Krit1, Ube3d, Them4, Mapk6, Rbm39, Ube3a, Nrros, Bfar,
Cep70, Cpa2, Pex10, Chil3, Cdkn2c, Mnd1, Pkmyt1, Ssbp1, Smurf2, Crocc, Art5, Ugt2a3, Zfp821, Bbs2, Marchf10, Zfp113, Mtmr2, Rnf130, Nol10, Mrpl33, Alyref2, B4gat1, Trpm8, Nsl1, Hsph1,
Or6b9, Parp6, Notum, Pick1, Zdhhc5, Sgk1, Fbxw2, Rell1, Sack1h, Pus1, Gps2, Ckap5, Vps51, H2bc7, Abraxas1, St3gal2, Fto, Srpk2, Vps54, Mlf2, Hdac9, Ufm1, Insm1, Dll1, Tmem87a,
Rassf2, Trak2, Zfr, Zfp408, Kansl2, Ddt, Tmem67, Gpcpd1, Tusc3, Dapp1, Rint1, Taf1a, Igkv4-78, Ndufaf1, Rsad1, Utp25, Reln, Sarnp, Adk, Faim, Slc11a1, Pum2, Men1, Dpy30, Map7d1,
Snrnp48, Rpusd3, 1700003H04Rik, Nlrc5, Ppp3r1, Il4i1, Diaph3, Dtl, Rrp8, A730061H03Rik, Ano8, Dnaja2, Atxn10, Cep112, Mapkapk3, Lap3, Zbtb16, Rbm19, Trmt61a, Cenpv, Snx25, Cux1, Eef1b2, Aamdc, Glo1,
Taok1, Ptpn4, Sphk2, Ccser1, Scfd2, Mrnip, Ttll5, Egr1, Luc7l, Vrtn, Mtarc2, Pam16, Slc36a1, Ripk1, Srrm2, Smap2, Dlgap5, Dmap1, Stoml2, Fancd2os, Uimc1, Tmem214, Adck2, Samm50, Tekt1,
Gne, Ighv1-12, Slc45a1, Casp1, Zbed4, Usp22, Rsbn1l, Rassf5, Ifna15, Usp40, Cd55, Spdye4b, Setd2, Ndufs2, Gpaa1, Yipf3, Trmt2a, Vgll4, Tuba4a, Ep400, Ipo4, Akap7, Bckdk, Lrrc8d, 2010315B03Rik,
Acsl3, Nif3l1, Mrpl21, Dync2li1, Cage1, Fbxo46, Gm11168, Or13n4, Nr5a2, Srsf9, Emc10, Myo1h, Rela, Zfp984, Cldnd1, 4930447C04Rik, Lmo7, Cdk1, Tg, Elmo3, Or4b1, Zrsr2-ps1, Gnb1l, Tgm2, Fam117a,
Atat1, Smg1, Hcls1, Qki, Satb2, Mtus2, Wdr91, Kpna6, Anks1b, Ndufa13, Mfap1a, Fhip2b, Tor2a, Csnk2b, Cnot1, Uba7, Tnfaip1, Xrn1, Wipf2, 2310057M21Rik, Ttc32, Myt1, Setd7, Rsrp1, Gm10717,
Edem2, Tfip11, Elp6, Sde2, Surf6, Pramel17, Gm43720, Otp, Asb3, Klhl28, Gphb5, Mycl, Anapc2, Arhgap11a, Or2t43, Prkacb, Trp53, Cry2, Cog2, Scaf4, Slc26a2, Mlh1, Map4k4, Yme1l1, Gm42421,
Pxk, Whrn, Gm4894, Ptdss1, Pja2, Smim29, Mtfr2, Rnf185, Stxbp3, Oser1, Fbxl8, Trgc4, Cdc27, Bid, Arpc4, Ier3ip1, Cemip, Igkv16-104, Dnm3, Noazfp, Topors, Abcc4, Coro1b, Asic4, Stk17b,
Tnk2, Polr2k, H2-DMb1, Igkv8-19, Commd1, Rad21l, AU040320, Rab36, Rabgef1, Huwe1, Ms4a4c, Nudt3, Pgd, Uros, Urgcp, Macc1, Wtap, Wdr76, Rnf128, Sco1, Adar, Fam171a2, Casp8, Rnf31, Kcnd1,
Krtap19-9b, Susd6, Vmn1r237, Tubg2, Mars1, Pm20d1, Trim63, Malsu1, Slc46a1, Afg3l2, Ndufa7, Nsmce4a, Rnaseh2b, Etnk2, Tnfrsf1b, Nab1, Ehd1, Lacc1, Or12d2, H2bc12, Clk4, 3110001I22Rik, Aste1, Cttn, Myo1d,
Adcy3, Prrt2, Lpcat1, Or6c69b, Sptb, Pomp, Naa25, Ncbp2as2, Or10al5, Slc25a25, Ankrd54, Sf3a2, Dock10, Bola1, Rab4b, Rpl41, St6galnac4, Gm21974, Ftl1, Dcbld2, Cnpy3, Lyrm7, Pms1, Trim30d, Agrp,
Chd2, Wipi2, Cckbr, Ift27, Ppp1r13b, Pcnp, Dsel, Pa2g4, Dnah7a, Mmadhc, Nip7, S100b, Sdhaf2, Rprm, Fanca, Ddx60, Acp6, Rab5b, Esf1, Ndufv1, Thrsp, Rwdd3, Arid1a, Ccdc177, Traj40,
Ascc1, Lyrm2, Hipk2, Pcdh15, Ccne2, Cmtm3, Arhgap35, Lrrc73, Klhdc8b, Cln5, Prkra, Cdadc1, Caskin2, Lipg, Gbf1, Bmp7, Gm17428, Pkp3, Uqcrq, Txndc5, Mup5, Pop7, D17H6S53E, Tmem240, Acadsb,
Hnrnpd, Vps4b, Zfpm1, Zfc3h1, Dph6, Atpaf1, Eif3c, Ganab, Kmt5a, Mndal, Rnh1, Tamm41, Rbms2, Them6, Gfus, Lmo3, Zfp169, Erlin2, Ptbp1, Acyp2, Psmd3, Blvrb, Shc1, Spag9, Cdon,
Spg7, Eea1, Pola2, Ddx24, Tbxas1, Mrln, Pacsin3, Npepps, Dcun1d4, Coq8a, Zfp260, Sbno1, Psen2, Ccdc28b, Wnt1, Bspry, Gadd45g, Tipin, Mief2, Cd37, Pcif1, Psme3ip1, Ndnf, Dkk4, Bckdhb,
Tfr2, Ago4, Eloc, Lrrc51, Mras, Ipcef1, Aggf1, Smox, Pfdn2, Gosr1, Dhx38, Stat5b, Per1, Tmbim1, Dctd, Taf5, Man2c1, Rrp12, Zfp663, Tbx18, Ulk2, Cfap119, S1pr4, Gna11, Tmem44,
Tcta, Cdan1, Gucd1, Rps23, Serinc3, Ssr2, Ppp2r3a, Ca3, Gm17304, Zfp696, Tmem232, Mlf1, Appl2, Rhebl1, Lsm8, Ppp6c, Ermp1, Pkn2, Prol1, Or7g34, Adat1, Ect2, Igkj5, Frmd6, Top2a,
Pimreg, Shank3, Atpaf2, Fxr2, Ccdc93, Ubald1, D8Ertd738e, Gas2l3, Ss18l1, Tmem106a, Ighv1-34, Spopl, Slmap, Bola2, Gss, Msh6, Hsd17b10, Igkv14-111, Or5g29, Or8k1, Slc45a4, Smim13, Abracl, Ankfy1, Ift54,
Psma3, Spats1, Arhgef39, Cenpo, Cenpf, Nme5, Dnajc2, Arih2, Slc35h1, Dstyk, Sec16b, Aldh4a1, Pdf, Gzma, Spdya, Faf1, Prpsap1, Ubr1, Or9k2b, Myh4, Ppara, Crppa, Gm10974, Mettl5, Sdcbp,
Fem1a, Hnrnpc, Dtnb, Or2t1, Pnrc1, Or5p58, Trim6, Trib2, Lsm7, Ino80, Acp2, Scn2a, Nfkbid, Rassf8, S100a2, Mbtps1, Map3k7, Pias4, Hspa5, Fis1, Bltp1, Cd55b, Dhx16, Klhl21, Nop9,
Tpm1, Pxylp1, Slc22a21, Hmgcll1, Abhd4, Rpp38, Slain1, Zfp286, Fkbp2, 1700067P10Rik, Pelp1, Depdc1b, Atg9a, Ehmt2, Bbs9, Oas1d, Kdm3a, Usp45, Stam, Rpl29, Ica1l, Rabggtb, Taf3, Itgb2, Golga2,
Tmem167, Il22, Xrcc1, Sacs, Mafa, Klrb1b, Bmp8a, Ighv1-43, Tfb2m, Morn1, Ddb2, Plpp6, Nudt17, Clec12b, C2, Prkrip1, Maea, Commd8, Med16, Trpc4ap, Lztfl1, Sox4, Ccbe1, Arid4a, Zfp940,
Mcl1, Xab2, Luzp2, H2bc21, Stxbp5l, Orc3, Gm10720, Elp1, Cox15, Camkmt, Slc66a2, Akap8, H2ac22, Wdr26, Ciao3, Atxn3, Cnmd, Slc23a2, Cmas, Polr2a, Slc29a1, Serpinb6a, Nuak2, Yes1, Sidt1,
Ccdc88c, Mettl13, Iqcg, Iws1, Mttp, Ifna1, Usp19, Brd3, Fbxo40, H1f2, Fam187b, Cntn4, Fdft1, Mfn1, Chpt1, Nphp3, Midn, Pfkfb3, Copb1, Igkv1-88, Micu3, Vma12, Efcab3, Eci3, Hip1,
Pcdhga6, Rnd2, Specc1, Iglj3p, Ankra2, Cfap97d1, Uap1, Asphd1, Rp2, Dnah17, Tshz1, Osbp2, Pnkd, Myh8, Higd1a, Fmnl1, Or56b1b, Eef2k, Nat10, Heatr3, Atp5mc2, Mapkapk5, Bach2, Vangl2, Zfp1006,
Zfp850, Gch1, Gspt1, Kank3, Tomt, Pmm2, Pofut2, Tusc1, Kiaa0100, Clec16a, Padi2, Ift80, Zfp652, Retreg2, Ighv2-3, Themis2, Gmfb, Nrdc, Ube2i, Ighv3-6, P2ry14, Npc1l1, Lmbrd1, Pcm1, Ntn5,
Or8k53, Derl3, Sema3f, Cyb5r4, Pde6h, Mad2l1, Ighv1-42, Ifrd1, Misp, Chac2, Atr, Dclre1a, Fetub, Fermt2, Srek1ip1, Rtf1, Lrr1, Myadml2, Csk, Gnb2, Rnf213, Gpx3, Igkv4-50, Nicn1, Ighv1-5,
Lta, Upf1, Zfp729b, Gm49486, Ctbs, Prcd, Mrpl12, Kdm1a, Eif3k, Dag1, Agpat4, Fpr-rs3, Tmem229b, Asz1, Hat1, Zfp692, Med30, Tmem184b, Sp140, Kcnc3, Clcn7, Fgfr1, Grm6, Rpl8, Fastkd5,
Adcy10, Bbof1, Med12l, Uba6, Psmg3, Elapor2, U2surp, Swt1, Itpkb, Ddhd2, Frmd4b, Zfp638, Ap4e1, Arcn1, Clptm1l, Dagla, Zcchc10, Blzf1, Srp19, Lsm2, Fndc7, Usp39, Rac1, Fancf, Ctsd,
Zfp68, Sertad1, Hmgn3, Farsb, Ap4s1, Senp1, Rapgef1, Tbc1d9b, Eif2b2, Ctns, Zc2hc1c, Ints5, Esp1, Pde6d, Gnl3, Psmg2, Tmt1a, Krt222, Ube4b, Tph2, Mfsd11, Hgs, 2810021J22Rik, Rpl35, Tmub2,
Cd47, Alyref, Adgrb2, Ipmk, Itln1, Eif4b, Vmn1r196, Sfxn4, Col25a1, Ankrd34b, Fyco1, Apbb3, Selenos, Xpo5, Mybbp1a, Sbf2, Cdc34, Ubxn11, Abca5, Pan3, Ankrd46, Myl3, Fgfrl1, Endov, Foxi3,
Zc3h11a, Mmp10, Btf3, Gfod2, Ccdc157, Tmem106c, Cpne2, Tmem94, Ncoa5, Akna, Pfdn5, Gm5148, Rad51ap1, Tmem151b, Efcab6, Fndc1, Arel1, Sec11c, Tom1, Azin2, Pla1a, Rbck1, Pmepa1, P4hb, Map2k2,
Csn1s2a, Pla2g15, Trim45, Rfc2, Fam98b, Ppp1r15a, Ndufa11, Sycp3, Ckap2, Ercc5, Map3k5, Gm42791, Tmem267, Rab40c, Far1, Epn1, Aldoa, Psma1, Inpp4a, Slc4a3, Ube2q1, Clpx, Ighv1-36, Cenpw, Sil1,
Havcr1, Tsg101, Mmaa, Gm57858, Slc25a39, Cdc42se1, Smarcb1, Myo5a, Odad1, Sipa1l3, Depdc1a, Rap2a, Inpp4b, Nup153, Ppp1r26, Jmjd6, Fbxo7, Dock2, Mgme1, Abhd10, Trp53bp1, Pced1a, Crtc2, Ggnbp2, Twnk,
Usp17ld, Uqcrc1, Rnf40, Tbrg4, Oxld1, Cd300lg, Xpo6, Taf4b, Psmc1, Tent5a, Trim41, Mesd, Naa12, 4930563M21Rik, Ninj1, Aagab, Dhrs13, Tmx2, Arid5b, Nbeal2, Ggh, Zcchc7, Suclg1, Arhgap33, Akap1,
Dnah2, Kcnmb4, Rab14, Itsn1, Nuak1, Lce1l, Srsf7, Nrep, Krtap4-27, Sla2, Il23r, Gpbp1l1, Klhdc8a, Glb1, Vmn1r236, Zbtb4, Eif1ax, Zfp26, Mei1, Sclt1, Zfp418, Cbx8, Mrps12, Nktr, Irak1,
Ncoa1, Cdh23, Polr1b, Rab19, Cops2, Rin3, Ttc9b, Heg1, Dipk1c, Srsf2, Klhl24, Tmem115, Ets1, Tdrkh, Krt10, Prmt9, Capns1, Phf21a, Atg4d, Epc2, Dclre1c, Ndufb11, Rgcc, Ido1, Cbfb,
Trpm4, Zfp963, Pgrmc2, Coq7, Ppm1j, Ankrd12, Nrbp1, Hectd1, Ccdc43, Atp5pd, Igkv4-57-1, Clspn, Dhodh, Mrpl49, Tirap, Nisch, Yae1d1, Zbtb20, Ehmt1, Gin1, Iqcb1, Map2, Or5af1, Serpinb2, 4930519G04Rik,
Slc35e2, Cdkl1, Pdap1, Pik3cg, Evpl, Rpl38, H2-DMa, Slc3a2, Pcyox1l, Klf10, Ighv14-4, Plekhh3, Ablim2, Hexim2, Ccl6, Vmn1r231, Twf1, Eif5, Epb41l5, Matn3, Rexo1, Gm9955, B230217C12Rik, Arfgap1, Serpinb1a,
Pmpca, Elob, Dok1, Txndc9, Cep20, Ikbkg, Scamp3, Tbc1d14, Ddb1, Stard3nl, Zmiz1, Rasa4, Impa1, Srrm4, Slc43a3, Usf1, Rhbg, Reg3b, Snd1, Phf20l1, Pld1, Map4k1, Cntn1, Nfatc2, Ormdl3,
Mast4, Insc, Zswim2, Ppp3cb, 1810024B03Rik, Zfp296, Nudcd1, Or8w1, Polr2b, Cct3, Glrx5, Ppp1r7, Gm10160, Metap1, Ism2, Cfdp1, Slfn5, Rbis, Ubap1l, Selenop, Vdr, Vav3, Ifnar2, Acoxl, Rcbtb1,
Cdc42, Hells, Sec61a2, Snrnp40, Vps45, Ergic3, Pex11b, Kctd20, Gimap8, Mtr, Snapc1, Tnfrsf11a, Apaf1, Nup43, Svbp, Rbbp9, Or5p76, Vapb, Rpl9, Dmxl1, Pou2af3, Fam114a1, Nup54, Elovl1, Tbc1d2b,
Dctn1, Rrp1b, Ighv1-61, Chmp3, Ndufb3, Myo1c, Cldn12, Senp6, Bptf, Magi1, Tcea1, Gclc, Mios, Ifna14, Atp2b1, Racgap1, Iars1, Iglj3, Ranbp6, Rpl37, Pwwp2a, Nacc1, Acox3, Tmem219, Unc119,
Smg6, Fcrl1, Asnsd1, Ptpn22, Eif4g1, Slc30a1, Trp73, Crk, Arap2, Fezf1, Runx3, Cabp2, Trbv20, Dnajc10, Gan, Pxt1, Sh3pxd2a, Nop58, Bcorl1, Mrm2, Parp11, Arhgef3, Zkscan14, Actl6a, Mpig6b,
Rab6a, Fez2, Cul1, Haus8, Itm2a, Ice2, Ino80e, Hycc1, Rsl1, Atrx, Rcan3, Tmem191, Itih5, Ighg3, Rapgef2, Mfsd12, Armc10, Strn3, Ttc7, Map2k3, Chordc1, Ywhag, Ppih, Foxn3, Shh,
Mtmr10, Bcl11a, Dpp4, Tbc1d22b, Ctdspl2, Brpf3, Ctxn2, Inpp1, Vmn1r33, Zdhhc17, Or52ab4, Sorcs2, Cd84, Pdrg1, Txndc12, Agk, Tia1, Uqcr10, Tbc1d5, Foxr1, Nmb, Fam216a, Cyp2c66, Hspd1, Gm42878,
Rfng, Mdn1, Stk16, Mrpl32, Lrrk2, Dppa3, Dgat1, Sepsecs, Rps25, Gpatch4, Crat, Ap4b1, Lgmn, Miga2, Smyd4, C1rb, Ccdc50, Ebna1bp2, Fcmr, Chchd6, Rgs13, Psmb7, Gpr85, Rpl24, Ttc24,
Apbb1ip, Ipo9, Scp2, Mterf1a, Scnn1g, Rtl9, Nek10, Slc9b1, Ighv14-2, Gnai3, Timm9, Synpo2l, Ubl3, B3gnt5, Amz1, Sgsm1, Lmo4, Efna1, Cdkn1b, Acyp1, Jak3, Pcdhga3, Osmr, Pnmt, Fam133b,
Ing1, Coa3, Edar, Galnt4, Elovl6, Dcaf10, Il17d, Srgap2, Gramd1b, Pip4p2, Ubr4, Nelfe, Mbtd1, Cops7b, Prdx5, Or12e9, Psip1, Fbxo48, Arhgap42, Ppan, Snap23, H2ac18, Cptp, Jmy, Hmgxb4,
Skic2, Prcc, Vezt, Igtp, Igsf8, Sft2d1, Rnf114, Fam76b, Prkag3, Ccna1, Chchd2, Pgm2, Mef2d, Tgfb1, Asrgl1, Snx1, Zc3h3, Phtf2, Mex3a, Szrd1, Acox1, Dcst1, Ralgapa2, Spc25, Fxyd5,
Ubn2, Cldn9, Aldh2, Cnot3, Mdc1, Polr1d, Zfp799, Siglecg, Dlst, Or8h9, Pms2, Cdkal1, Ftsj3, Phrf1, Zfp248, Gm26620, Fam43a, Ctla4, Ighv1-75, Nkiras1, Heatr6, Hddc2, Mageb3, Avpi1, Ahnak,
Trp53rka, Uqcrb, Zkscan6, Mtco1, Stx7, Dop1a, Akr1a1, H4c1, 1810010H24Rik, Hnrnpk, Or52r1c, Dok3, Nicol1, Gm5414, B9d2, Llgl1, Zfp709, Kalrn, Arl5c, Egf, Txndc16, Recql, Ccna2, Nol8, Trp53rkb,
Mtmr4, Tmem201, Sin3b, Fubp1, Eif4e, Htr2b, Tmem209, Slc39a1, Tbr1, Hdac4, Card11, Hnrnpm, Uqcc2, Fbf1, Slc41a2, Elmod2, Olfml2b, Reg3g, Ikzf3, Ubr3, Rcbtb2, Psmd12, Haao, Proser3, Hars1,
Atp1a2, Ciapin1, Sema4a, Mrm3, Tcf7l2, Sprr2i, Recql4, Arf2, Pprc1, Slc1a2, Mlkl, Scaf11, Ube3c, Sart3, Wasl, Ighv10-3, Mix23, Ppp2r1b, Vmn1r167, Lnx2, Or5d3, Rasal2, Wdr93, H3c2, Cuta,
Elp5, Ahi1, Ifna9, Osbpl2, Prpf40a, Ankrd63, Tbl2, Foxp4, Cuedc2, Tbc1d7, Trim15, Kcnt1, Srxn1, Zfp853, Trrap, Snrpe, Clec2l, Sobp, Crebrf, Trdj1, Igkv2-137, Gramd4, Pcdhga5, Pkn1, Dll4,
Fam98a, Myo7a, Mrpl3, Gak, Gm26965, Gphr, Esyt1, Sbno2, Dennd10, Hyal6, Acaa1a, H2ac4, Dip2b, Rpl5, Itgax, Rbbp5, Thap1, Kif9, Supt3, Setd1a, Mrps25, Arsj, Aimp1, Asl, Zfp706,
Itm2c, Brpf1, Plgrkt, Mycn, E2f7, Zscan22, Gpank1, Cpsf7, Crb1, Mecr, Iffo1, Zdhhc6, Camk2g, Ranbp3, Camk2d, Lix1, Pkdrej, Nek2, Mgat4c, Elavl4, Kntc1, Cmss1, Nop53, Tm9sf2, Psmd1,
Rhou, Ogdhl, Mrtfb, Zfp595, Insig1, Zfas1, Pcnt, Tspyl2, Haus1, Marveld3, Ctdsp2, Csgalnact1, Ssu72, Igkj3, Larp4, Hykk, Bud31, Golm2, Eftud2, Atn1, Vps16, Coa6, Nit1, Psmd4, Klhl20,
Pgp, Ddx41, Nsfl1c, Alms1, Trpm5, Fhdc1, Rps3a1, Dalrd3, Fau, Hfm1, Eif3d, Msrb2, Msh2, Zbtb6, Fam149b, Rap1gap, Bbs12, Pwwp3a, Nbr1, Azi2, Arl1, Inka1, Acbd3, Plagl1, Rabif,
Zfp513, Ppp2cb, Lgr6, B9d1, Gm20390, Ift172, Hemk2, Pik3c3, Scn2b, Sox13, Scp2d1, Hmces, Gm10964, Trip4, Ubr5, Smarcad1, Chchd5, Aldh1l2, Ywhaz, Pex14, Defb42, Nelfb, Rbm8a, Czib, Taf4,
Galk2, Zc3h10, B4galt6, Adh6b, Spata20, Plekhg3, Gm10549, Bst2, Arl13b, C1ql1, Cnr2, Afg2a, Prkci, Yaf2, Mphosph8, Rnft2, Arfrp1, Rgl2, Abcb9, Scyl2, Or7g12, Rilpl2, Psma2, Plekha1, Sort1,
Pkib, Zranb2, Lclat1, Cenpn, Oasl1, Prpf18, Tmem63b, Tex10, Znrf1, Stil, Itprip, Ptov1, Abcc5, Kbtbd3, Cep290, Fam174a, Ubxn1, Dnase2a, Ccdc89, Fcsk, Zfp598, Smug1, Vmn1r21, Lrch3, Tmem74b,
Zc3h7a, Bloc1s2, Zfp770, Tbcd, Uqcrc2, Pmaip1, Drc4, Xxylt1, H2bc3, Ski, Sdhaf3, Aspscr1, Srcap, Mid1, Rom1, Mapk7, Atp5f1e, H2ax, Kifc5b, Phldb1, Lrrc58, Ift88, C2cd3, Rab3gap2, Calcoco1,
Npat, Wdr37, Cpne1, Fbxo34, Cacng3, Bicd1, Ighv1-74, Dnajc16, Vmn1r57, Top1mt, Slc13a5, Smim18, Mtfr1, Nsf, Adamtsl4, Nfat5, Hsd11b1, Siral2, Aspm, Map2k6, Nars2, Ddx52, Oxsm, Hsf1, Gbp5,
Psmc3ip, Zfp593, Skic3, Prrg4, Galnt6, Pdxk, Tap2, Ndc1, Mlh3, Nectin2, Ly75, Thap12, Idh1, Ksr2, Selenof, Trim30b, Prim1, Dedd, Srp72, Heatr5a, Dync2i1, Serinc4, Ifrd2, Atp7b, Hyal4,
Atg4c, Exoc7, Kiss1r, Tex13c2, Meiob, Pgs1, Thnsl1, Senp7, Mta2, Prr14l, H2-T22, Mpdu1, Galnt2, Ighv1-49, Mpc2, Gstm5, Zfp703, Csnk1g2, Susd1, Tnfaip8l2, Rtcb, Sh3rf3, Rnls, Dgcr6, Kcp,
Cenpe, Sfpq, Prickle1, Pde11a, Slc25a11, Tefm, Itgal, Zbtb24, Vmn2r117, Stxbp5, Lrrc59, Timm10, Sc5d, Eif3j1, Dlgap4, Zc3h8, Coq8b, Tmbim6, Thsd1, Naxe, Mllt3, Cfap298, Ksr1, Gsto2, Rfk,
Tmem69, Clcn3, Dpy19l4, Tbl3, Dguok, Hus1b, Morf4l1, Zfp523, Dnajc19, Dpp9, Irf7, Lipt1, Gca, Chtop, Mettl3, Rbm3, Slc16a1, Vps52, Metap2, Smcr8, Nhlrc2, Acad8, Trappc1, Hsf4, Spata6,
Reep2, Ighv5-17, Lrrc41, Ap1b1, Rem2, Or5j3, Luzp1, Plxnc1, Mapda, 1600014C23Rik, Wnk1, Scyl3, Isg20l2, Ddx42, Zfp213, Psma6, Galntl6, Lrrc40, Eif2a, Pole3, Micos13, Epb41l1, Cchcr1, Smim30, Sf3a1,
Def8, Ly96, Pus10, Rsph3b, Csn1s1, Nfam1, Lrguk, Rab34, Zfp87, Rps28, Rbm22, Arhgap26, Gm4924, Cpsf2, Kmo, Cmpk2, Kcnj11, Card14, Cisd1, Hsd3b3, Rab3gap1, Ighj3, Steap3, Bbs5, Cox5a,
Cops9, Bmx, Ap2a2, Ncf2, Epas1, Myom3, Focad, Mcm10, Pde4a, Prr12, Fbxl13, Zswim3, Fancg, Pabpn1, Avil, Polr1a, Dux, Plscr1, Dctn5, Kdelr2, Src, Rev1, Odf2l, Pepd, Galnt11,
Thap11, Gm21992, Ago1, Hibadh, Lhx1, Hdx, Mpnd, Fbxo30, Tmem50b, Sir2l1, Ska2, Eya2, Tzmp1, Nipa1, Slc37a4, Fbxo9, Ankrd37, Kat2a, Igkv5-43, Cdk18, Shcbp1l, Wsb1, E2f4, Spidr, Ebf1,
Cep83, Sema3g, Rft1, Mmp9, Edaradd, Uba3, Zfp672, Rraga, Ndor1, Vcp, Idh3g, Psors1c2, Tomm20, S100pbp, Insrr, Mtln, Prdm1, Zfp819, Dusp19, Rala, Chtf18, Ints13, Mob3c, Pla2g4e, Qrich1,
Slc38a9, Vav2, Dhx30, Smagp, Srr, Sec31a, Cenpp, Ankrd22, Mon1a, Trappc6a, Rc3h1, Erlin1, Gm6619, Gna14, Ppig, Adap1, Dmpk, Klf2, Trim47, Nabp2, Farsa, Igkv14-130, Pcdhb5, Kremen1, Tmsb4x,
Gm10645, Clk2, Zranb1, Prpf4, Gnb1, Il4ra, Creb3l4, Il21r, Trpc1, Smyd3, Tmem183a, Rps27l, Acd, Qsox1, H2ac12, Or4a73, Eif3i, H2-Q10, Katnbl1, Coro6, Rftn1, 4933406P04Rik, Luc7l2, Ppp1r14a, Srp14,
Gm10644, Pold1, N4bp1, Ino80c, Ints7, Tmem108, Baz1b, Gngt2, Ugt1a6a, Map2k7, Armh1, Cyb5a, Prag1, Zfp622, Acadm, Or14j2, Ighv8-6, Raver1, Mcmbp, Otub2, Relb, Inpp5b, Myh14, Sec23b, Nckipsd,
Espn, Capn3, Or10g7, Abtb2, Phactr1, Tsnaxip1, Csnk1a1, Iglc4, Bub1, Maff, Dtymk, Suz12, 2310009B15Rik, Sel1l, Actr8, Erlec1, Brap, Acox2, Tmpo, Srsf10, Dedd2, Ankrd55, Hyal2, Extl2, Tnks2,
Rad9b, Akain1, Helq, Ccr7, Ap1ar, Nrbf2, Urm1, Raet1e, Myh9, Acot13, Amy1, Tmem178b, Lmbr1, Tulp2, Myo9a, Herc1, Ptk2, Sntb2, Rhox11, Cacng2, Large2, Slc25a44, Jaml, Rlf, Scn1a,
CN725425, Rbm33, Foxj3, D2hgdh, Phf3, Evi2b, Cacna1e, Plekhm2, 2900026A02Rik, Azin1, Pde9a, Ndufs1, Ppdpf, Cngb1, Supt7l, Med6, Fgfbp3, Spata18, Cd48, Rbm6, Mtf2, Slx1b, Mrpl37, Hmg20b, Sh3bp2,
Odr4, Eif3f, Frrs1, Zfp382, Wdr83, Zfp644, Dgki, Fv1, Slc26a7, Itpa, Dcun1d3, Pigb, Socs7, Mrgbp, Zfyve26, 2210016L21Rik, Ighv5-6, Ccdc107, Ncor2, Ighv14-3, Ccnf, Cstf2, Ascl4, Itch, 3110070M22Rik,
Tceal3, Myrf, Wdr45b, Fhod1, Bud23, Rhoa, Slc25a51, Cnst, Aloxe3, Ncoa6, Kctd2, N4bp2l2, Prex1, Inca1, Nptn, Runx2, Nfyb, Pakap, Atp6v1g2, Tob2, Skil, Zfx, Pik3r4, Rmnd1, Slc38a8,
Cog3, Itga2b, Nfia, Pik3r2, Mtmr9, Rbm34, Egr3, 3300002I08Rik, Nemp1, Ormdl2, Pias3, Dnajb12, Prxl2b, Dph1, Nasp, Lrig1, Rps6kb1, Ints2, Ttc39c, Ddx19a, Pigo, Zfp975, Gm20503, Mrpl52, Commd7,
Chfr, Brd2, Tprn, Fam241b, Rbm27, Rnf19b, LTO1, Rtca, Csnk1g1, Tmem258, Immt, Jpt2, Vps72, Ccdc162, Mccc2, Anapc1, Dlc1, Ppard, Jmjd1c, Frg2f1, Ighv1-82, Tanc2, Synpo, Ms4a6b, Dhtkd1,
Slc10a5, Zfpl1, Acvr1b, Cks1b, Axl, Calcrl, Cnot7, Fbxw10, Tcp11l2, Dnal4, Kat14, Pds5b, Triobp, Zdhhc18, Tnfaip2, Rbl2, Man1b1, Bccip, Rpl12, Cluh, Mettl1, Igkv10-96, Nup107, Dad1, Gm27021,
Fcgr2b, Tyw5, Selenov, Kazald1, Prr3, Snrnp35, Itga10, Diablo, Socs6, Tmem270, Gas2, Hbb-bs, Prmt5, Cops7a, Pax2, Slc26a11, Ankrd40, Tmem185b, Tgfbrap1, Vmn1r180, Atrn, Vxn, Ugdh, Supv3l1, Ppia,
Ccnd2, Tnnt1, Trdv1, Acsm5, Hbs1l, Vhl, Glt6d2, Rps13, Dym, Mapre2, Cdk13, Adnp2, Cabcoco1, Mrpl38, Zfp24, Tst, Bcl6b, Ssna1, Cyp11b2, Ubd, Or7d9, Taco1, Pygo2, Tnpo3, Srrd,
Smu1, Tex30, Zfp60, Vmn1r224, Atp2c1, Banp, Ep300, Usp30, Rhd, Trappc2b, Cnn2, Pnn, Plod3, Atp5pb, Ccdc126, Synrg, Ndufa10, Tab1, Prkcz, Zfp458, Gm10719, Rnf43, Bclaf1, Ylpm1, Ttll4,
Zbtb33, Apex2, Gsc, Chd1, Ddx56, Bmyc, Ddhd1, Bsdc1, Dnd1, Hnrnpl, Gng2, Qtgal, Rgl3, Prkaca, Ak6, Dek, Sorbs2, Cert1, Limd2, Xpnpep3, Nck1, Lime1, B430305J03Rik, Dnmt1, Gm44503,
Kat6a, Senp2, Lpcat3, Eri2, Klhl17, Pts, Terf2, Acat2, Or6c202, Kdm5a, Ncstn, Igkv15-103, Aip, Tmed3, Sec61g, Grid2ip, Uvrag, Hsp90b1, Mdh2, Psmc2, Mapk1ip1l, Ctss, Sall2, Fndc3a, Rasgrf2,
Chaf1b, Cdk8, Ttll3, Marchf7, Coil, Sp3, Otud6b, Rps6ka1, Usp9x, Baiap2l1, Timm50, Cmbl, Nphp1, Tmod1, Noxa1, Dnajc5, Pals2, H2az1, Mier1, Zpr1, Uvssa, Mrps17, Sephs2, Prss27, Wdr53,
Agfg1, Ccdc12, Pkn3, Igkv3-12, Aph1c, Kif20a, Hadhb, Tcf12, Commd6, Mtnd3, Sccpdh, Inafm2, Exoc2, Mrto4, Rwdd1, Zscan20, Trap1, R3hdm4, Safb2, Prkab1, Map6, Cog1, Pafah2, Bphl, Dnmt3b,
Zc3h13, Gm6034, Atp13a1, Mmgt2, Cnot6, Rpl23, Kif23, Mosmo, Ccdc59, Xkr6, Tspan13, Pemt, Git2, Cep170, Ythdf1, Tmem154, Mga, Ddx54, Zfp948, Tnks, Slc44a1, Thg1l, Unc13a, Pycr1, Ptges,
Zfp446, Med15, Golga1, Nptxr, Ccdc51, Cox18, Pgf, Ercc1, Phf8, U2af2, Ltbr, Skic8, Ubxn7, Ankrd26, Prpf19, Psmd11, Ccnyl1, Ccdc110, Gm10300, Or8c8, Dbn1, Gtpbp10, Asns, Ighv1-77, Fam32a,
Rbm38, Dmac2, Fbxo36, Fancc, Tpd52, Oaz1, Rnf141, Vps26c, Rbm28, Dhps, Idh3b, Hmgb3, Zdhhc4, Pitx2, Lzts2, Osbpl10, Alkbh8, Sf1, Or6k2, Or4c31, Igkv14-100, Fuca1, Fbxo3, Lsm12, Prkar1b,
Naga, Zfp319, Fen1, Zfp280c, Ndufs3, Dctn2, Plekha5, Pfas, Pros1, Maml2, Capza2, Dip2a, Get1, Susd4, Cdk5r1, Srsf1, Gins3, Zfp618, Tarbp2, Gtf2h1, E2f5, Spata1, Mia3, Mbip, Isoc1,
Fxn, Cfap77, Fhl4, Klhl2, A730015C16Rik, Rad23a, Gm21972, Trip12, Cept1, Thbs3, Eed, Syvn1, Igkv9-124, Ntng1, Flywch1, Riox1, Thtpa, Zbtb42, Fnbp4, Uhrf1, Trp53i11, Nlrp1b, Junb, Znfx1, Uggt2,
Hspb7, Msh5, Usp16, Fitm2, Svop, Ppox, Asb6, Dxo, Brca1, Wdr31, Gpbp1, Klrd1, Anks1, Amigo1, Cped1, Nlrx1, Mrfap1, Qtman, Fignl1, Taf1, Psmb8, Nat9, Tmem51, Atg16l1, Sdk1,
Flnb, Cenpq, Eif4a3, Prrg2, Gpr83, Leng8, H2ac20, Nelfa, Eprs1, Ocel1, Tex22, Arhgef33, Commd3, Rtn4, Nek9, Ighv1-50, H1f3, Cnot12, Csnk1e, Top2b, Bmal1, Dock11, Jkamp, Atg101, Rps15a,
Sbk1, Rasl10a, Or5p81, Adat2, Mettl25b, Mafg, Krtcap2, Becn1, Qsox2, Or11h7, Zbtb17, Vmn1r70, Zfp251, Mpdz, Aida, Ighv1-78, Lrrc8b, Rbm5, Zgpat, Rrp15, Pcna, Actr3b, Ankle2, Ppp5c, Ndufs7,
Arl16, Il5ra, Ift57, Hmgn2, Fiz1, Tef, Stim2, Atmin, Nom1, Ssh3, Pih1d1, Prpf8, Hs6st1, Snx5, Tsga10, Rnf123, Crmp1, Uba2, Tchp, Pask, Ddx31, Lhb, Dlec1, Syn3, Abca2,
Cntnap1, Gpc5, Copg1, Zbtb12, Zbtb22, Gm5617, Kmt2a, Lztr1, Eif4ebp2, Prdm9, Gnpat, Muc13, Srpra, Trmt10a, Notch4, Ndufaf4, Rpl36, Tex14, Zfp507, Cep19, H2-DMb2, Socs1, Map4, Mettl23, Chst10,
Rps21, Cltb, Ssr4, Ippk, Anapc5, Lrsam1, Klra3, Guk1, Lsm4, Or52e8b, Gfpt1, Haus4, H2bc9, F2rl1, Large1, Pom121, Preb, Mrps10, Or8g36, Pten, Ucp2, Trnt1, Eml2, Cep57, Trabd,
Morn5, Nkx2-4, Immp2l, Rbm14, Tm6sf1, Dmwd, Dtx3, Josd2, Zfp61, Alkbh3, Elp2, Ppp2r5b, Wasf1, Msl2, Cyp11a1, Mrps26, Ttc17, Zfp236, Etv6, Eef1akmt3, Pan2, AI182371, Vwc2, Lancl1, Rnps1
